Set: chemotaxis
Species: Homo sapiens
Database: Harmonizome dataset GO Biological Process Annotations 2015
Description: The directed movement of a motile cell or organism, or the directed growth of a cell guided by a specific chemical concentration gradient. Movement may be towards a higher concentration (positive chemotaxis) or towards a lower concentration (negative chemotaxis). (Gene Ontology, GO_0006935)
Link: http://amigo.geneontology.org/amigo/term/GO:0006935
Set type: biological process

Genes (256):
ACKR2, ACKR3, ACKR4, ADAM8, ADGRE2, AGTR1, AIMP1, ALKBH1, AMOT, ANGPT1, ANO6, ANOS1, APOA1, ARHGEF16, ARHGEF5, ARRB2, AZU1, BCAR1, BIN2, BMP4, C3AR1, C5, C5AR1, C5AR2, CALCA,
CCL1, CCL11, CCL13, CCL14, CCL15, CCL16, CCL17, CCL18, CCL19, CCL2, CCL20, CCL21, CCL22, CCL23, CCL24, CCL25, CCL26, CCL27, CCL28, CCL3, CCL5, CCL7, CCL8, CCN1, CCR1,
CCR10, CCR2, CCR3, CCR4, CCR5, CCR6, CCR7, CCR8, CCR9, CCRL2, CHGA, CKLF, CMKLR1, CMTM1, CMTM2, CMTM3, CMTM4, CMTM5, CMTM6, CMTM7, CMTM8, CORO1A, CORO1B, CREB3, CSF3R,
CX3CL1, CX3CR1, CXADR, CXCL1, CXCL10, CXCL11, CXCL12, CXCL13, CXCL14, CXCL16, CXCL17, CXCL2, CXCL3, CXCL5, CXCL6, CXCL8, CXCL9, CXCR1, CXCR2, CXCR3, CXCR4, CXCR5, CXCR6, CYSLTR1, DEFB1,
DOCK2, DOCK4, ECSCR, EDN1, EDN2, EDN3, EDNRB, EFNA5, EGR3, ELMO2, ENPP2, EPHA2, EPHA7, EPHB1, FCER1G, FER, FES, FFAR2, FGF10, FGF2, FGF7, FGF8, FLRT2, FLRT3, FLT1,
FOSL1, FPR1, FPR2, FPR3, GAS6, GBF1, HGF, HMGB1, HMGB2, HOXB9, HRAS, HRG, HRH1, IFNG, IL10, IL16, IL1B, IL4, IL6, IL6R, ITGA1, ITGA9, ITGAM, ITGAV, ITGB2,
ITGB3, JAML, KIT, L1CAM, LBP, LECT2, LEF1, LGALS3, LSP1, LTB4R2, LYST, MAP2K1, MAPK1, MAPK14, MET, MIF, MYO9B, NCKAP1L, NR4A1, NRP1, NTF3, NUP85, OR1D2, PARVA, PDE4B,
PDE4D, PDGFA, PDGFB, PDGFRA, PDGFRB, PF4, PF4V1, PIK3C2G, PIK3CB, PIK3CD, PIK3CG, PIP5K1A, PIP5K1C, PLA2G1B, PLA2G6, PLAU, PLAUR, PLD1, PLEKHG5, PLGRKT, PLP2, PLXNA3, PLXNA4, PLXNB3, PPBP,
PREX1, PRKCA, PROK2, PTAFR, PTGDR2, PTPRJ, PTPRO, RAB13, RAC1, RALA, RALBP1, RARRES2, RGR, RHOA, RHOG, RNASE2, ROBO1, RPS19, S100A12, S100A8, S100A9, S1PR1, SAA1, SAA2, SAA4,
SBDS, SCG2, SCRIB, SEMA3A, SEMA3F, SEMA5A, SERPIND1, SFTPD, SLIT1, SLIT2, SLIT3, SPP1, SYK, TGFB2, TNFRSF11A, TNFSF11, TREM1, TRPM4, TSC2, TYMP, VAV1, VAV3, VCAM1, VEGFA, VEGFC,
VEGFD, WNT5A, XCL1, XCL2, XCR1, ZNF580
